Organism: Homo sapiens
Source: miEAA, NPInter mature

microRNAs (13):
hsa-miR-613 hsa-miR-186-3p hsa-miR-92b-3p hsa-miR-410-3p hsa-miR-363-5p hsa-miR-376c-3p hsa-miR-25-3p hsa-miR-425-5p hsa-miR-382-5p hsa-miR-92a-1-5p hsa-miR-106a-3p hsa-miR-367-3p hsa-miR-340-5p

microRNA set: RP4-714D9.5
